iModulon: Unc_10 iModulon
Species: Streptococcus pyogenes
Database: iModulonDB, dataset modulome
Category: Uncharacterized
Method: independent component analysis of an RNA expression compendium
Expression variance explained: 1.32%

Member genes:
- adhE (SP5448_00300): acetaldehyde dehydrogenase [Energy production and conversion]
- ispE (SP5448_00555): 4-diphosphocytidyl-2C-methyl-D-erythritol kinase [Nucleotide transport and metabolism]
- SP5448_00600: dipicolinate synthase [Function unknown]
- SP5448_00635: competence protein ComG [Function unknown]
- SP5448_01130: MarR family transcriptional regulator [Transcription]
- sufC (SP5448_01365): iron ABC transporter ATP-binding protein [Posttranslational modification, protein turnover, chaperones]
- yvgN (SP5448_02615): 2,5-diketo-D-gluconic acid reductase [Energy production and conversion]
- SP5448_02640: hypothetical protein [Signal transduction mechanisms]
- sodA (SP5448_03875): superoxide dismutase [Energy production and conversion]
- paaI (SP5448_04125): hypothetical protein [Secondary metabolites biosynthesis, transport and catabolism]
- SP5448_04615: endonuclease [Function unknown]
- lipL (SP5448_04940): lipoate--protein ligase [Coenzyme transport and metabolism]
- baiH (SP5448_04945): NADH-dependent flavin oxidoreductase [Energy production and conversion]
- SP5448_04950: luciferase [Energy production and conversion]
- gcdH (SP5448_04955): glycine cleavage system protein H [Amino acid transport and metabolism]
- ymdB (SP5448_04960): hypothetical protein [Function unknown]
- SP5448_04965: deacetylase SIR2 [Transcription]
- lplA_1 (SP5448_04970): lipoate--protein ligase [Coenzyme transport and metabolism]
- fhs_1 (SP5448_04975): formate--tetrahydrofolate ligase [Nucleotide transport and metabolism]
- cls (SP5448_04980): hypothetical protein [Lipid transport and metabolism]
- SP5448_05210: signal peptide protein [Function unknown]
- noxE (SP5448_05240): NADH oxidase [Inorganic ion transport and metabolism]
- SP5448_05330: multidrug transporter [Function unknown]
- SP5448_05505: hypothetical protein [Replication, recombination and repair]
- SP5448_05515: integrase [Replication, recombination and repair]
- SP5448_05520: integrase [Replication, recombination and repair]
- lpdA (SP5448_05790): dihydrolipoyl dehydrogenase [Energy production and conversion]
- acoC (SP5448_05800): iron ABC transporter ATP-binding protein [Energy production and conversion]
- acoB (SP5448_05805): pyruvate dehydrogenase [Energy production and conversion]
- acoA (SP5448_05810): pyruvate dehydrogenase [Energy production and conversion]
- gst (SP5448_05960): glutathione S-transferase [Posttranslational modification, protein turnover, chaperones]
- yceA (SP5448_05965): sulfurtransferase [Function unknown]
- SP5448_05970: hypothetical protein [Function unknown]
- SP5448_06230: transposase [Replication, recombination and repair]
- devA (SP5448_06590): hemin ABC transporter ATP-binding protein [Defense mechanisms]
- yxeA (SP5448_06595): ABC transporter permease [Defense mechanisms]
- ycbL (SP5448_06890): hypothetical protein [Function unknown]
- SP5448_07045: hypothetical protein [Function unknown]
- SP5448_07050: membrane protein [Function unknown]
- nrdI_1 (SP5448_07770): ribonucleotide reductase [Nucleotide transport and metabolism]
- nrdF_2 (SP5448_07775): ribonucleoside-diphosphate reductase subunit beta [Nucleotide transport and metabolism]
- prtP_1 (SP5448_07800): peptidase S8 [Posttranslational modification, protein turnover, chaperones]
- lctO (SP5448_07805): lactate oxidase [Energy production and conversion]
- SP5448_08155: amino acid ABC transporter substrate-binding protein [Function unknown]
- fnr5 (SP5448_08490): transcriptional regulator [Transcription]
- SP5448_08540: bacterocin transport accessory protein [Function unknown]
